Organism: Homo sapiens
Source: Enrichr library CCLE Proteomics 2020
Set type: proteins with high abundance in a cell line or tissue by mass spectrometry
Resource: https://portals.broadinstitute.org/ccle

Genes (619):
A1CF, ABHD11, ABHD17C, ABI1, ACADM, ACADS, ACBD5, ACP2, ACSL5, ACTBL2, ACY1, ADAP1, ADAT3, ADGRF1, AGMAT, AHNAK2, AIDA, AKAP6, AKR1C1, AKR1C3, AKR7A3, ALDH1A2, ALDH2, ALOX5, AMBRA1,
ANGEL2, ANTXR2, ANXA11, ANXA13, ANXA4, AP5S1, APPL2, ARHGAP12, ARHGAP27, ARMC10, ARPC5, ARPC5L, ARRB1, ARRDC1, ASPHD1, ATG2A, ATP23, ATP5PO, ATP6V0C, AUH, AXIN1, BACH1, BAHCC1, BAIAP2L1, BCL10,
BCL2L15, BCL9L, BIN3, BIRC2, BNIP3L, BORCS5, BPHL, BRCA2, BROX, C11orf68, C1orf226, C1orf53, C22orf39, C4orf33, C5, C6orf136, C6orf141, C8orf82, CACFD1, CALML4, CAMK2B, CAMK2D, CAPG, CAPN5, CAPZB,
CARD6, CARHSP1, CASP8AP2, CBR1, CBR4, CCDC6, CCDC90B, CD55, CD82, CDA, CDC42EP2, CDC42SE2, CDCP1, CDH17, CDKN1B, CDKN2AIP, CDKN2B, CDSN, CEACAM5, CEBPB, CEP170B, CEP20, CHFR, CHMP2B, CHMP4C,
CLDN3, CLIP2, CLMP, CMBL, CMC1, CNKSR1, CNTROB, COL15A1, COL6A6, COPS7B, COQ7, CORO1B, COX7A2L, COXFA4, CPEB2, CPEB3, CPLANE1, CPTP, CRACDL, CRYZ, CTTN, CUTC, CWF19L1, CYB5B, CYB5R2,
CYBRD1, CYSTM1, D2HGDH, DACH2, DCC, DCPS, DCUN1D3, DDAH2, DDC, DDI2, DDIT3, DECR2, DGKA, DGKK, DHRS3, DHRS4, DHRS4L1, DKK1, DLG3, DNPEP, DPEP1, DPP4, DPP9, DPYSL2, DTD1,
DTX2, DUSP4, ECHS1, ECI1, EFCAB7, EFHC1, EFNB1, EFNB2, EIF6, ELMO3, EML4, ENOSF1, ENTR1, EPB41L1, EPC1, EPS8L3, EREG, ETHE1, F8A1, FABP3, FAHD1, FAM185A, FBLIM1, FBP1, FBP2,
FCHO2, FCHSD1, FERMT1, FGD5, FGD6, FHIP1B, FIS1, FLNB, FNDC1, FNIP1, FOSB, FOSL1, FOXC1, FOXD2, FOXK1, FOXO1, FRMD8, FRMPD3, GALE, GALNT16, GALNT5, GCHFR, GCNT3, GDA, GFER,
GFUS, GGPS1, GLYCTK, GMEB2, GNAI1, GNB2, GNB3, GNE, GNG4, GOLGA8H, GOLGA8Q, GORASP2, GPA33, GPD2, GPRC5A, GPX4, GRTP1, GSR, GSS, GSTK1, GSTO1, GUK1, GULP1, HADHB, HBG2,
HBP1, HBQ1, HDGF, HDHD3, HIBADH, HIBCH, HINT2, HMGA1, HMGCL, HNF4A, HNRNPF, HNRNPH2, HNRNPUL2, HPCAL1, HRH1, HS1BP3, HSD3B7, HSF1, HSPBAP1, HTATIP2, HYCC2, HYLS1, IAH1, IBA57, IDH1,
IFNAR2, IGBP1, IGFBP1, IGFBP3, IL18, IL2RG, IL32, IL37, IMMP1L, INAVA, INPP1, IPCEF1, IRS1, IRS2, ISCU, ITPR3, ITPRID2, KANK2, KANK4, KBTBD11, KCMF1, KCNK1, KCNK6, KCTD1, KGD4,
KIAA0040, KIAA1191, KIF13B, KLC4, KLF10, KLF5, KLHL26, KLK10, KRT8, LAMTOR2, LCOR, LDAF1, LDLRAD3, LGALS2, LGALS3, LGMN, LMLN, LMNA, LMTK2, LRRC1, LRRC20, LRRC57, LSM2, LSM6, LXN,
LYRM1, LZTS3, MAF1, MAFF, MAOB, MAPKBP1, MARVELD2, MAST2, MAVS, MCEE, MEAK7, MED20, MEP1A, MEPCE, METTL1, MFSD6, MMP13, MOCS3, MOSPD1, MPST, MRPS6, MSRA, MSRB2, MTAP, MTMR3,
MTUS1, MUS81, MVP, MYO15B, MYO1A, MYO1C, MYO1D, MYZAP, NAAA, NAB1, NAB2, NABP1, NAXE, NBEAL1, NBPF1, NDFIP1, NDST2, NFATC2IP, NGEF, NHEJ1, NHERF2, NIF3L1, NINL, NIPAL1, NIT1,
NME3, NOL3, NPEPL1, NPNT, NT5C, NT5C3A, NT5E, NUDT15, NUDT4, OCLN, OFD1, OLAH, OPLAH, OPTN, ORMDL1, OSER1, OTUD1, OXSM, PABIR2, PABPC1L, PAFAH2, PARD6G, PARP4, PAXX, PCBD1,
PCBD2, PCDHB16, PCMTD1, PCYOX1, PDCD6, PDHA1, PDLIM5, PDXK, PEAR1, PECR, PEX11G, PEX6, PHETA1, PHLDA1, PIP4K2C, PKN2, PLBD1, PLCB3, PLEKHA1, PLEKHM1, PLIN3, PMM2, PNMA2, PNPLA2, POF1B,
POLR2K, POLR3F, PON2, POP7, PPA2, PPP1CA, PPP1CC, PPP1R16A, PPP2CB, PPP2R2A, PPP2R2B, PPP2R2D, PPP2R5B, PPTC7, PRAG1, PRDM11, PRDX3, PRKAB1, PRKAR2A, PRKG1, PRKRA, PROC, PROSER2, PRR15, PRSS21,
PRXL2B, PSEN1, PTGES2, PTTG1IP, PURA, PURB, PWWP2B, PYGB, PYGO1, PYGO2, R3HDM4, RAB11FIP2, RAB11FIP4, RAB44, RABEP2, RABGEF1, RABL6, RALGPS2, RALY, RAPGEF3, RAPH1, RASSF7, RBM3, RBM7, RCC1L,
RDH16, RELA, REPS2, RFLNA, RHBDF1, RHOF, RICTOR, RIDA, RIOK3, RIPK3, RNASE2, RNF149, RPRD1A, RRAGC, RUBCN, RWDD2B, S100A10, S100A11, S100A4, S100A6, SACK1A, SCLT1, SDCBP2, SDHAF3, SEMA3E,
SEMA4A, SEPTIN10, SERPINB9, SFN, SFR1, SFXN3, SH2B1, SH2D3A, SH2D4A, SHANK1, SHB, SHC1, SHROOM1, SIGLEC5, SIRT3, SIRT5, SLC15A1, SLC25A13, SLC25A22, SLC25A24, SLC25A36, SLC30A1, SLC38A1, SLC4A2, SLC52A2,
SLC5A1, SLK, SMAD3, SMAD9, SMPDL3A, SMUG1, SNAP25, SNAPC5, SNX12, SNX15, SNX21, SOD2, SORBS3, SOWAHC, SOX9, SPAG1, SPINK5, SPON1, SQSTM1, SRI, SRPX2, SSBP1, SSH3, STAMBPL1, STEAP2,
STK32C, STK39, SULF2, SULT1A3, SVIP, SYTL5, TANK, TAX1BP3, TBC1D12, TCEAL1, TCEAL4, TCIRG1, TESK1, TGIF1, THAP4, THBD, THEM4, THYN1, TJP2, TMC7, TMCO6, TMEM106A, TMEM106B, TMEM163, TMEM164,
TMEM219, TMEM65, TMLHE, TNK2, TPCN1, TPD52L2, TPK1, TRAPPC2L, TRAPPC6B, TRIL, TRIM13, TRIM8, TRIP10, TSG101, TSLIG3C, TSPAN15, TSPAN6, TSPAN8, TSSC4, TST, TSTD1, TUFM, TULP4, TXNRD1, TYMP,
TYW5, UBE2D4, UPP1, UQCC3, USH1C, VAMP3, VAV2, VCAN, VDAC1, VDAC2, VEGFA, VIL1, VNN1, VPS29, VPS37B, VPS37C, VSIG10, VTI1A, WASH2P, WASHC2A, WASHC2C, WASHC3, WDR13, WDR37, WDR44,
WDR45, WDR87, WNK4, XBP1, XIAP, XIRP2, YWHAB, YWHAG, YWHAH, YWHAZ, ZC3H12A, ZCCHC14, ZCCHC8, ZFP36, ZFTA, ZFTRAF1, ZNF536, ZNF703, ZNRF1

Gene set: ASPC1 PANCREAS TenPx29
